# Emx2 (empty spiracles homeobox 2)

Organism: Mus musculus
Source: DoRothEA, low-confidence levels D and E
Confidence scale: A (highest, curated) to E (lowest, predicted from motifs or co-expression)

Confidence E, positive mode of regulation (540):
Lhfpl2, Fgfr2, Tmem273, Slc7a13, Usp6nl, Luzp2, Mitf, Phf12, Erc2, Casq1, Fbln2, Serpinb9b, Pmepa1, Clstn2, Zfp652, Thsd1, Mgst1, 4933402J07Rik, Sh3kbp1, Ntn1, Dmrta2, Hoxa10, Pla2g2e, Eif3h, Arhgap24,
Map1a, Tprg1l, Prelp, Pde1c, Dzank1, Frg2f1, Golm1, Prss35, C1qtnf7, Nfix, Adamts10, Rps25, Ppp1r14a, Calhm5, Ccdc80, Nat1, Or1j4, Glrb, Npas4, Zfp853, Cpne4, Krt25, Hipk1, Egflam, Ubr4,
Hnmt, Galnt16, Rcan1, Ubac2, Lgi4, Aimp1, Irag1, Or5h25, Adcy5, Lpp, Ptdss1, Stard13, Vsig8, Nrn1, Myl9, Renbp, Ankrd34c, Tnfrsf9, Acta2, Heg1, Usp40, Slc1a7, Prrx1, Csnk1a1, Frmd7,
Adpgk, Oca2, Sod3, Lmo3, Fyn, Tie1, Marveld1, Zfp64, Or5h26, Gria2, Cabp1, Zranb1, Mylk, Gnas, Rgs7bp, Gdf2, Hey2, Hoxc9, Sun5, Scara5, Jag1, Tenm4, Csrp2, Gask1a, Rbm24,
Or5m9, Cecr2, Zc4h2, Qtrt2, Nav2, Gas1, Rgs5, Parm1, Tcf7l1, Amigo2, Plagl1, Cbr3, Erich3, Thap7, Ms4a4a, Ahnak2, Hmgcs1, Aptx, Adgra2, Myo1d, Ipcef1, Fhl1, Brd3, Thtpa, S100a6,
Dusp11, Stum, Sdad1, Hspb6, Sdc2, Opa3, Dnajc21, Heph, Serpinb9f, Cntfr, Rtn1, Crlf1, Ntrk3, Ldaf1, Cpeb1, Lhx6, Kcnj8, Pin4, Mtmr7, Rnf149, Sorbs2, Raet1d, Rabgap1l, Klhl30, Ccdc180,
Aoc3, Ebf3, Cttnbp2, Tpcn1, Clec4d, Klhl31, Colgalt2, Slitrk5, Avpr2, Rhoh, Arhgap11a, Mepe, St3gal1, Sgk1, Chrdl1, Kctd10, Il19, Or51e2, Gsn, Jph2, Hspb3, Ddx11, Art4, Or5h23, Pdgfrl,
Cnn1, Gc, Nr2f2, Hesx1, Bcam, Usp11, Avpr1a, Ccdc120, Srl, Snx7, Lair1, Triml2, Spock3, Acad8, Crtap, Ntrk2, Mef2d, Pdzrn4, Gprc5c, Bmpr1b, Gpr20, Serpinb9h, Sncg, Itgb4, Ift88,
Dennd2b, Tagln3, Shox2, Susd2, Iqsec1, Or5h17, Ctxn1, Prkch, Or2w1, Zic4, Cox4i2, Prkg1, Whrn, Pou2f1, Srsf5, Nat2, Sncaip, Ebf1, Rdh13, Serpinb9g, Ahcyl2, Thyn1, Sox6, Numb, Nrip2,
Fxyd1, Mak, Fbln1, Ldlrap1, Mms19, Hmcn2, Ppp1r3g, Slc17a7, Fam107b, Tspan8, Arhgap1, Rspo1, Prrx2, Evl, Ms4a14, Ebf2, Hoxd8, Serpinb9c, Hoxc6, Abtb3, Edil3, Kcnab1, Dmrt3, Phip, Cd9,
Siah1a, Zfp672, Ogdh, Arhgap10, Bach2, Celf2, Arhgap42, Krtap3-1, Tas2r130, Crisp2, Atp1a2, Vim, Angptl1, Kcna5, Araf, Vegfd, F10, Kank3, Col6a1, Or8d4, Synpo2, Thra, Cacna1a, Cav1, Hoxd9,
Chsy1, Kank2, Itih5, Higd2a, Or10x4, Sall4, Cavin1, Angpt4, Chmp6, Lamb2, Hcrt, Pitx1, Tle4, Ap1b1, Scn11a, Vipr1, Or2w1b, Cracdl, Wipf2, Otx2, Gucy2c, Adamts16, Zfp521, Triqk, Adgrl3,
Higd1b, Or10x1, Adam28, Myh11, Nat3, Hrc, Lingo1, Casq2, Fbxo30, Dennd3, Kcnq4, Ipo11, Elp1, Cav3, Tnfsf12, Fbxo7, Map4k2, Serpinb9, Ppp2r2b, Srm, Igfbp6, Flnc, Vezt, Zfp438, Fam178b,
Sco1, Rab27a, Nop14, Cyfip2, Nadk, Gdf10, Sox13, Rcan2, Hoxc4, Kcnma1, Lix1, Ccpg1, Fibin, Slu7, Ldoc1, Dkk3, Myh7b, Scn1a, Olfml2a, Tacc2, Arhgef28, Myrip, Osr2, St8sia6, Cybrd1,
Rufy3, Dcn, Tbx15, Orc3, Slc20a2, Mamdc2, Irx6, Sgsh, Lvrn, Lmod1, Cacna1h, Podn, D430019H16Rik, Zc3h13, Or5h19, Or5h22, Cabs1, Mybbp1a, Tmem9, Smoc1, Zfp1, Lrrc10b, Ckmt1, Glp2r, Dio3,
Csrp1, Zeb2, Ptprn2, Ssh3, Or5m9b, Hpse2, Pou5f1, Pgm5, Rassf3, Eln, B3galnt1, Serpinb9e, Fzd1, Dgkg, Siah3, Slc22a1, Ctnnbl1, Ccn5, Spmip8, Pdzrn3, Piwil2, Tiprl, Fabp3, Palmd, Dsc1,
C6, Tut7, Golga4, Phf14, Adcy2, Gpr137, Zfp638, Ldb3, Dusp12, Actg2, Prune2, Mn1, Klhl20, Gja4, Mmp28, Rxylt1, Raet1e, Scfd1, Notch3, Septin6, Npy1r, Spag6l, Cybc1, Rae1, Abra,
Col4a6, Tmem47, Rnf43, Smim7, Siah1b, Slc35a1, Efhd1, Pard3b, Map7d3, Tnmd, Mtfr1, Myoc, Mon2, Gpbp1l1, Igfbp5, Pax3, Itga8, Pmch, Vit, Ank2, Tspan7, Klhl14, Nkd1, Greb1, Pou6f1,
Neurl3, Adamts17, Rasl12, Galnt13, Prss56, Kcnt2, Clcn5, Fam180a, Cap2, Nxph3, Efs, Ccdc3, Or5h18, Sorbs3, Ecm2, Nhsl3, Lzts2, Ndnf, Cadm3, Pln, Or6k4, Myom1, Ccl12, Rin2, Ccl8,
Npr2, Cdh6, Gfod1, Ppef1, Rftn2, Myom3, Robo2, Hs6st3, Ak6, Foxc1, Cfap91, Ssr2, Cavin3, Myocd, Pcm1, BC035947, Hoxc11, Trappc6b, Mapk10, Edar, Ddr2, Prodh, Slc1a6, Meox2, Tle2,
Zmpste24, Tas2r119, Pou3f3, Chd2, Sez6l2, Reck, Eif2ak4, Tbx18, Bank1, Yme1l1, Hoxa11, Nox4, Taf9, Ahnak, Cer1, Rergl, Slc46a3, Pygm, Oaz3, Tmem35a, Fhl5, Oprm1, Palm, Cenph, Hspb7,
Ptpn12, Serpinb9d, Itih3, Zfhx3, Nccrp1, Dach2, Cilp, Clint1, Des, Rgma, 1700113H08Rik, Daam2, En1, Neurl1b, Ralgapb
